Disease: mitochondrial complex IV deficiency nuclear type 4
Species: Rattus norvegicus
Database: Alliance of Genome Resources disease annotations
Description: A COX deficiency, benign infantile mitochondrial myopathy that has material basis in homozygous or compound heterozygous mutation in the SCO1 gene on chromosome 17p13.1.
Identifier: DOID:0070493
Synonyms: MC4DN4; SCO1-RELATED CONDITION
Parent terms: is a autosomal recessive disease; is a COX deficiency, benign infantile mitochondrial myopathy
Evidence codes: IEA electronic annotation

Associated genes (1):
- Sco1 (synthesis of cytochrome C oxidase 1): implicated via orthology, IEA based on SCO1 (Hsa), Scox (Dme)
